# INHBB

Organism: Homo sapiens
Source: miEAA, miRTarBase mature

microRNAs (2):
- hsa-miR-335-5p
- hsa-miR-34a-5p
